positive regulation of bicellular tight junction assembly
Sus scrofa, Gene Ontology annotations

Any process that activates or increases the frequency, rate or extent of tight junction assembly.

Identifier: GO:1903348
Synonyms: positive regulation of tight junction formation; up regulation of tight junction assembly; up regulation of tight junction formation; up-regulation of tight junction assembly; up-regulation of tight junction formation; upregulation of tight junction assembly
Parent terms: is a positive regulation of cell junction assembly; is a regulation of bicellular tight junction assembly
Regulates: positively regulates bicellular tight junction assembly
Aspect: biological process
Evidence codes: IDA direct assay; IEA electronic annotation

Genes annotated directly (1):
- GCG (glucagon): involved in, IDA PMID:25050009

Genes annotated directly: involved in, IEA (4):
- NPHP1 (nephrocystin 1)
- EPHA2 (EPH receptor A2)
- LOC102166225 (nephrocystin-4)
- GDF2 (growth differentiation factor 2)
